# anterior head development

Organism: Rattus norvegicus
Source: Gene Ontology annotations
Aspect: biological process
Evidence codes: ISO sequence orthology

The process whose specific outcome is the progression of the anterior part of the head over time, from its formation to the mature structure.

Genes annotated directly: acts upstream of or within, ISO (6):
Col2a1 Sox9 Bmp5 Pfas Arsb Ddx10

Identifier: GO:0097065
Parent terms: is a head development
